Organism: Homo sapiens
Source: ChEA3 tissue library, breast
Content: genes co-expressed with the factor in samples of this tissue

Co-expressed genes (300):
AMPH, NPY1R, GAD1, IGSF1, IL1RAPL1, XAGE1A, RP11-485B17.5, XAGE1B, IL6ST, NKD1, FOXA2, S100G, CWC15, PGBD1, FGF19, TMEM92, DBNDD2, LYAR, FGF20, REXO2, FOSL1, CD8B2, SERPINA1, TPSG1, SNRNP27,
COL13A1, CCRL2, ACSL5, TTC1, CDCA7L, MEA1, S100A5, HSD17B11, TMEM171, CDC42EP2, INSYN2A, HYI, RLN2, MRPL14, PLP2, NPY5R, HPCAL1, MRPL17, POLR3GL, KLHL4, ETV1, NELFE, RPL6P5, EIF2S2, DSN1,
NOL7, DDX10, METAP2, RNF8, AGTR1, CKAP2L, BEX5, PAFAH1B2, ZNF502, MAP7D3, POC1A, PWP1, ING2, DNAJC1, TCEAL9, DEFA5, DPY19L1, SPRY4, SNAPC1, PXDNL, SEMA3A, DARS1, PAEP, EPDR1, CHST7,
HMGB1P3, AP2S1, GNAI2, PIN4, WBP4, STAMBPL1, HMGN1P16, HMGA1, FOXQ1, IGFBPL1, SLC17A9, AXL, LARP6, PPIL1, EMP3, AC133965.1, GPANK1, SHC3, HMGB1P21, ME3, AC009237.16, PPP2R5D, ZBTB18, SETP2, ECI2,
SYF2, ANKRD1, CSF2, KHDRBS3, DEFA6, CYP2A6, AXIN2, PROX1, ADAM8, NFE2L3, ESRRG, RTRAF, EPHB2, POU2F2, SNHG33, ILDR2, CACNA2D4, LAYN, EXOSC9, TTL, NDUFAF2, SMCO3, FLOT1, CAVIN3, PALS2,
TOMM34, FEZ2, CAPG, MAPK14, TBCA, UQCC5, BMP4, RPL31, SUPT3H, CLIC1, MTCH1, CHST8, ALG1L5P, GTSE1, FGF3, CUTA, GADD45GIP1, EIF3F, CTNNAL1, EPHX4, RP11-96J19.4, TCEAL1, FAM133DP, CST1, KRABD1,
RHOQP1, CLCN4, SUFU, ADSL, CTSD, EBNA1BP2, ERICH2, SMYD3, AC027612.6, TMEM156, RP11-1060J15.5, BCL2L1, HRH1, TOMM6, CSNK2B, ARHGEF18, SLCO1B3, INPP1, HABP4, GLTP, S100A6, DND1, CLRN3, SNTB1, TCF19,
HTRA2, FRG1, GPAT2, BAG2, RPL37A, PDHB, RAB13, ACTR5, HOXD1, S100A4, NCEH1, SPANXB1, RP4-814D15.2, PTTG1, EFHD2, NCAPG, RPL36AL, DKK4, DNTTIP1, MALSU1, TOX2, ANKRD20A4P, NAGS, LRRC69, C9orf40,
MRPS31, TSPAN5, DEK, CYP2A7, RPLP1, NFKBIE, RBPJ, RPL7L1, EEF1E1, STK16, TARS1, SPAG6, EHD1, RNASEH2C, NECTIN3, RPL38P4, RP11-631M6.2, DHX16, PTGDR2, DDX46, CPNE8, PEBP1, MRGBP, RTN4, CYP2R1,
TRIM8, HMSD, CPNE1, DNMBP, CFAP45, NOG, EIF5B, CKLF, ZFYVE28, RP11-560B16.5, PTPDC1, ETV4, CISD1, AC009237.17, AC009238.7, ACO1, RPP30, OAF, LENG1, CDH4, EIF6, ERCC2, DUXA, EXOSC1, RP11-587P21.1,
CLSPN, SYDE1, CHCHD1, NUDT5, CDC42EP3, SLC37A4, LONRF3, SNRPB2, CDC37P1, CZIB, PTRHD1, DYNC1LI1, MMP24OS, NFU1, MRPL52, TSEN15, CHST11, TRAM2, KCNE4, POLR1H, MRPS10, GGNBP2, RAB40A, SERTAD2, TAF10,
PSMA7, PHF19, STK32C, RTF1, SAR1A, TAOK3, RP11-345K20.2, TCEA3, SNRPC, AC006960.5, RIOK1, ANKRD20A1, AP4M1, IL11, GEMIN7, GJA1, CLGN, TBCC, DBH, PLAC8, CCN1, CARS1, NUDC, FAM169A, TYMS

Transcription factor: SP5 (Sp5 transcription factor)
